# Congenital hereditary facial paralysis-variable hearing loss syndrome ORPHA:306530

Organism: Homo sapiens
Source: Enrichr library Orphanet Augmented 2021
Set type: genes associated with a disease
Resource: http://www.orphadata.org/

Genes (101):
ADAMTS19, ADAMTS20, ART5, ATP12A, C4orf51, C6orf118, CCDC160, CCDC33, CCDC60, CD164L2, CD24, CDH3, CDX4, CENPVL1, CER1, CFAP144, CFAP77, CFAP90, CFAP95, CIMAP3, CIMIP1, CLCNKB, CLDN19, CLDN6, COL2A1,
CRABP1, CYP26A1, CYP2A13, DNAI1, DPPA2, ECEL1P1, EPHX3, EVX1, FBN3, FGF19, FGF4, FIGNL2, FOXI2, FOXJ1, GABRP, GALP, GDF3, GNAQP1, GPR50, GUCA1A, HCN4, HES3, HOXB1, HS3ST6, IGDCC3,
IGSF9, INAVA, IRX2, KLK13, LIN28A, LRRC10B, MAPK15, MDK, MSGN1, MYCN, NEUROG1, NR6A1, NTS, OLIG3, OTX2, PLA2G3, PLEKHG4B, PLPPR3, PROM1, RND2, RPRM, SALL3, SALL4, SELENOV, SLC5A7,
SLC7A3, SMTNL2, SOX2, SOX21, SOX3, SP8, SPINK5, SPSB4, STOML3, STRA6, TCP11X1, TCP11X2, TEKT2, TRH, TRIM71, TTC29, VANGL2, VRTN, VTCN1, WFDC2, WFDC6, WNT3A, WNT8A, ZBBX, ZIC3,
ZSCAN10
